Cytoskeletal regulation by Rho GTPase
Homo sapiens, PANTHER Pathway, Enrichment Map gene sets

Identifier: P00016

Genes (64):
ACTA1, ACTA2, ACTB, ACTBL2, ACTC1, ACTG1, ACTG2, ARPC1A, ARPC1B, ARPC2, ARPC3, ARPC4, ARPC5, CDC42, CFL1, CFL2, DIAPH1, DIAPH2, LIMK1, MYH1, MYH10, MYH11, MYH13, MYH14, MYH2,
MYH3, MYH4, MYH6, MYH7, MYH7B, MYH8, MYH9, MYLK, MYLK2, MYLK3, MYO3A, MYO3B, PAK1, PAK2, PAK3, PAK4, PAK5, PAK6, PFN1, PFN2, PFN3, RAC1, RAC2, RHOC, RHOU,
ROCK1, ROCK2, STMN1, STMN4, TUBB, TUBB1, TUBB2A, TUBB2B, TUBB3, TUBB4A, TUBB4B, TUBB6, TUBB8, WASL
